Organism: Rattus norvegicus
Source: Rat Genome Database disease ontology annotations
Evidence codes: ISO sequence orthology

Genes annotated directly (15):
- Aldh7a1 (aldehyde dehydrogenase 7 family, member A1): ISO from ClinVar PMID:22371912
- Bcorl1 (BCL6 co-repressor-like 1): ISO from ClinVar PMID:25741868
- Ehmt1 (euchromatic histone lysine methyltransferase 1): ISO from ClinVar PMID:19264732
- Gjb2 (gap junction protein, beta 2): ISO from ClinVar PMID:10204859
- Hgsnat (heparan-alpha-glucosaminide N-acetyltransferase): ISO from ClinVar PMID:25741868
- Itpr1 (inositol 1,4,5-trisphosphate receptor, type 1): ISO from ClinVar PMID:12824425
- Kcnb1 (potassium voltage-gated channel subfamily B member 1): ISO from ClinVar PMID:1881453
- Mbd5 (methyl-CpG binding domain protein 5): ISO from ClinVar PMID:25741868
- Med12 (mediator complex subunit 12): ISO from ClinVar PMID:25741868
- Ophn1 (oligophrenin 1): ISO from ClinVar PMID:25741868
- Rab11a (RAB11a, member RAS oncogene family): ISO from ClinVar PMID:25741868
- Rock1 (Rho-associated coiled-coil containing protein kinase 1): ISO from ClinVar PMID:25741868
- Smpd4 (sphingomyelin phosphodiesterase 4): ISO from ClinVar PMID:25741868
- Upb1 (beta-ureidopropionase 1): ISO from ClinVar PMID:28492532
- Washc5 (WASH complex subunit 5): ISO from ClinVar PMID:25741868

Genes annotated directly: ISO from ClinVar (5):
- Nsd2 (nuclear receptor binding SET domain protein 2)
- Fbn2 (fibrillin 2)
- Nrxn1 (neurexin 1)
- Fmr1 (fragile X messenger ribonucleoprotein 1)
- Pou3f3 (POU class 3 homeobox 3)

Disease: echolalia
A speech disorder that involves the automatic repetition of vocalizations made by another person.
Identifier: DOID:4188
Synonyms: echophrasia; echo reaction; echo reactions; echo speech
Parent terms: is a speech disorder
